Organism: Homo sapiens
Source: Harmonizome dataset GeneRIF Biological Term Annotations
Set type: biological term
Association: gene-biological term associations from literature-supported statements describing functions of genes
Measurement: association by literature curation

Genes (97):
- ELF3 (E74 like ETS transcription factor 3)
- GADD45GIP1 (GADD45G interacting protein 1)
- HES1 (hes family bHLH transcription factor 1)
- MMP7 (matrix metallopeptidase 7)
- CCNL1 (cyclin L1)
- STAT3 (signal transducer and activator of transcription 3)
- OPN1MW (opsin 1, medium wave sensitive)
- OGG1 (8-oxoguanine DNA glycosylase)
- EDNRA (endothelin receptor type A)
- ATP7B (ATPase copper transporting beta)
- APOL1 (apolipoprotein L1)
- FGF2 (fibroblast growth factor 2)
- TYMS (thymidylate synthetase)
- TXNRD1 (thioredoxin reductase 1)
- CDKN1C (cyclin dependent kinase inhibitor 1C)
- IL2 (interleukin 2)
- SLC6A5 (solute carrier family 6 member 5)
- SOD1 (superoxide dismutase 1)
- GLUD1 (glutamate dehydrogenase 1)
- APOL2 (apolipoprotein L2)
- CD68 (CD68 molecule)
- PON2 (paraoxonase 2)
- MAP1LC3A (microtubule associated protein 1 light chain 3 alpha)
- GSTT1 (glutathione S-transferase theta 1)
- KRT18 (keratin 18)
- PDCD6IP (programmed cell death 6 interacting protein)
- CYP2E1 (cytochrome P450 family 2 subfamily E member 1)
- PICALM (phosphatidylinositol binding clathrin assembly protein)
- IL4R (interleukin 4 receptor)
- UBQLN1 (ubiquilin 1)
- BTBD2 (BTB domain containing 2)
- IL4 (interleukin 4)
- NRDC (nardilysin convertase)
- DDX3X (DEAD-box helicase 3 X-linked)
- ARMS2 (age-related maculopathy susceptibility 2)
- HTT (huntingtin)
- EIF5A (eukaryotic translation initiation factor 5A)
- KDR (kinase insert domain receptor)
- TP53 (tumor protein p53)
- BTBD1 (BTB domain containing 1)
- MTHFR (methylenetetrahydrofolate reductase)
- EGF (epidermal growth factor)
- HPRT1 (hypoxanthine phosphoribosyltransferase 1)
- GLA (galactosidase alpha)
- FLT3 (fms related receptor tyrosine kinase 3)
- BBC3 (BCL2 binding component 3)
- GPT (glutamic--pyruvic transaminase)
- VDR (vitamin D receptor)
- BLVRA (biliverdin reductase A)
- SLC10A2 (solute carrier family 10 member 2)
- HCRT (hypocretin neuropeptide precursor)
- MAPK9 (mitogen-activated protein kinase 9)
- HES5 (hes family bHLH transcription factor 5)
- APOL3 (apolipoprotein L3)
- OPN1LW (opsin 1, long wave sensitive)
- TOP1 (DNA topoisomerase I)
- APP (amyloid beta precursor protein)
- FMR1 (fragile X messenger ribonucleoprotein 1)
- GGT1 (gamma-glutamyltransferase 1)
- HSPD1 (heat shock protein family D (Hsp60) member 1)
- CLCNKB (chloride voltage-gated channel Kb)
- F2 (coagulation factor II, thrombin)
- TMSB4X (thymosin beta 4 X-linked)
- NUDT1 (nudix hydrolase 1)
- MIR7-1 (microRNA 7-1)
- PTPRC (protein tyrosine phosphatase receptor type C)
- MAPK8 (mitogen-activated protein kinase 8)
- CHRM4 (cholinergic receptor muscarinic 4)
- SPRY2 (sprouty RTK signaling antagonist 2)
- CCNL2 (cyclin L2)
- IL13RA1 (interleukin 13 receptor subunit alpha 1)
- ACE (angiotensin I converting enzyme)
- WWTR1 (WW domain containing transcription regulator 1)
- GOT1 (glutamic-oxaloacetic transaminase 1)
- KLF5 (KLF transcription factor 5)
- SNCA (synuclein alpha)
- CHRNA7 (cholinergic receptor nicotinic alpha 7 subunit)
- RUNX2 (RUNX family transcription factor 2)
- EBNA1BP2 (EBNA1 binding protein 2)
- NES (nestin)
- CCNE1 (cyclin E1)
- VEGFA (vascular endothelial growth factor A)
- GSTM1 (glutathione S-transferase mu 1)
- APOL4 (apolipoprotein L4)
- TRIM5 (tripartite motif containing 5)
- COMT (catechol-O-methyltransferase)
- MAPT (microtubule associated protein tau)
- PIM1 (Pim-1 proto-oncogene, serine/threonine kinase)
- CDKN1B (cyclin dependent kinase inhibitor 1B)
- IVL (involucrin)
- EFNA1 (ephrin A1)
- SPRYD4 (SPRY domain containing 4)
- ASPA (aspartoacylase)
- MIXL1 (Mix paired-like homeobox)
- BCHE (butyrylcholinesterase)
- TMEM243 (transmembrane protein 243)
- OPN1SW (opsin 1, short wave sensitive)

Gene set: green
